# MP_SEIZURES

Organism: Mus musculus
Source: MSigDB 2026.2.Mm, Mammalian Phenotype Ontology

sudden and often acute manifestation of epileptic attack, sometimes convulsive

Members (369):
Grik2 P2rx6 Slc18a3 Tecta Gal Chn1 Kcnj11 Synj1 Cacng2 Trpc5 Slc12a6 Amph Nos1 Qki Nrcam Arv1 Msx2 Dnm1 Kcnq2 Pdgfra Eef1a2 Elfn1 Fmr1 Grm5 Mdk
Dgke Adora2b Plp1 Atxn7 Sult4a1 Stx1b Il6 Ppt1 Thrb Lhx6 Frrs1l Tppp Ank3 Ndufs4 Gabbr1 Ache Htr2c Pdyn Scamp5 Trim2 Nid1 Nexmif Stam Hrh2 Drd2
Lpo Cyb5d1 Lamp5 Pde8a Gria2 Neu1 Ryr2 Pmp22 Prickle2 Cd3e Zbtb20 Clcn3 Slc1a2 Phf6 Ap3b2 Rogdi Atp7a Hcn2 Fgf14 Myo9a Letm1 Ppp1r9b Snap25 L2hgdh Slc12a5
Htr1a Celf4 Scn1b Slc7a8 Pacsin1 Cacna2d2 Scn2b Dscam Slc17a5 Pcmt1 Sv2b Plcl1 Asah1 Hdac4 Mapk10 Cdk5r1 Mbnl2 Atox1 Cacna1g Alpl Dnmt3a C1qa Aldh5a1 Sod2 Dnajb12
Unc13b Coq8a Myo5a Htra2 Cnr1 Slc25a46 Mt3 Rai1 Grik5 Avpr1b Camk2a Hprt1 Rbfox3 Hexb Alg13 Cln6 Mecp2 Tcf12 Scn9a Slc13a1 Slc25a12 Slc32a1 Chrna7 Bmi1 Prrt2
Echs1 Cers1 Slc2a1 Cntnap4 Lrrc4b Grin2d Usp18 Usf2 Kcnab2 S1pr2 Acp2 Tef Slc17a8 Npas4 Hpdl Kcnc1 Chrnb4 Bckdk Nhlrc1 Adamts4 Plppr5 Mbp Nr4a3 Slc6a5 Pitpna
Dst Prkab1 Slc9a1 Fgf7 Cntn2 Nefh Bhlhe40 Nos3 Gabrd Panx1 Jun Crem Gnb1 Kcnq3 Sox1 Slitrk3 Kcnt1 Gdi1 Neurod1 Nacc1 Slc1a3 Kif4 Mcoln3 Npy Prkd1
Foxo3 Fcgr2b Arhgef9 Atp6v1b2 Bloc1s6 Akt3 Cacnb4 Pura mt-Nd6 Mag Sptbn2 Fgf22 Trim3 Impa1 Dgkd Cln8 Cacna1a Aspa Chrna5 Psap Eef1d Vcp Ckb Lgi1 Camsap1
Syn1 Akap5 Zfp24 Ten1 Sox2 Kcnj6 Clcn7 Rnf10 Sh3rf2 Aldh7a1 Kcna2 Myo3b Wwox Slc37a4 Scg5 Aifm1 Cplx1 Fyn Apc2 Glra1 Glra3 Gfra2 Grm7 Syn2 Dbnl
Cdkn2a Mir128-2 Gnao1 Serpine2 Kcnmb4 Efhc1 Htt Adam22 Neurod2 Scn8a Elavl3 Hnrnph2 Slc6a11 Asnsd1 Elfn2 Gria3 Mc2r Plppr4 Loxl1 Cln3 Eif2b5 Kcnip1 Tubg1 Slc4a3 Zfp536
Mapt Cntnap2 Eif2b4 Nrp2 Kcna4 Slc10a4 Senp2 Htr4 Braf St3gal4 Ap3d1 Sumf1 Ap3m2 Pah Itpr1 Elp1 Hexa Baiap3 Plcb1 Faim2 Rnd3 Crebbp G6pc1 Dyrk1a Ppargc1a
Neto1 Fzd9 Snap91 Nos2 Tmem151b Usf1 Mtmr9 Chrna4 Tpp1 Atcay Kcnh3 Dmtf1 Slc4a10 Kdm1a Mir145a Ptgs2 Cnp Syngap1 Adgrv1 Col4a1 Trpm7 Klk8 Ube3a Hnrnpu Scn1a
Hcrtr1 Slc7a10 Gabbr2 Slc9a6 Npy2r Sez6 Ecpas Sox10 Atad1 Gng3 Gria4 Helt Cstb Gabra1 Cntn5 Zfp597 Agpat1 Tinf2 Adarb1 Gabrg2 Kcnk2 Chrnb2 Grin2a Adra2a Cit
Atrn Napb Gsg1l Bsn Gfap Kcna1 Ctsd Prickle1 Otud7a Htr7 Arx Gabrb3 Twnk Otx1 Gan Szt2 Car7 Iqsec2 Gad2 Igsf9 Fosb Fgf13 Sipa1l1 Ptpro Plaur
Grin1 Sv2a Sgce Tyro3 Otc Shank3 Kcnc2 Tbc1d24 Apoe Zfp14 Cdkl5 Col2a1 Arhgap32 Oprd1 Tal2 Scn5a Atp1a3 Eml1 Epm2a

Exact source: MP:0002064
